MP_ABNORMAL_SUBMANDIBULAR_GLAND_MORPHOLOGY
Mus musculus, MSigDB 2026.2.Mm, Mammalian Phenotype Ontology

any structural anomaly of either of the large major salivary glands situated beneath the mandible

Exact source: MP:0003793

Members (28):
- Btbd7 (BTB domain containing 7)
- Ccr7 (C-C motif chemokine receptor 7)
- Cftr (CF transmembrane conductance regulator)
- E2f1 (E2F transcription factor 1)
- Ece1 (endothelin converting enzyme 1)
- Edn1 (endothelin 1)
- Ednra (endothelin receptor type A)
- Egfr (epidermal growth factor receptor)
- Fas (Fas cell surface death receptor)
- Fgf10 (fibroblast growth factor 10)
- Fgfr2 (fibroblast growth factor receptor 2)
- Gnptab (N-acetylglucosamine-1-phosphate transferase, alpha and beta subunits)
- Hs3st3a1 (heparan sulfate (glucosamine) 3-O-sulfotransferase 3A1)
- Hs3st3b1 (heparan sulfate (glucosamine) 3-O-sulfotransferase 3B1)
- Mmp14 (matrix metallopeptidase 14 (membrane-inserted))
- Nfib (nuclear factor I/B)
- Pax6 (paired box 6)
- Pitx1 (paired-like homeodomain transcription factor 1)
- Prdm16 (PR domain containing 16)
- Ret (ret proto-oncogene)
- Rrm2b (ribonucleotide reductase M2 B (TP53 inducible))
- Satb2 (special AT-rich sequence binding protein 2)
- Sec23b (SEC23 homolog B, COPII coat complex component)
- Shh (sonic hedgehog signaling molecule)
- Six1 (sine oculis-related homeobox 1)
- Tfcp2l1 (transcription factor CP2-like 1)
- Traf3ip2 (TRAF3 interacting protein 2)
- Twsg1 (twisted gastrulation BMP signaling modulator 1)
